Organism: Homo sapiens
Source: ChEA3 tissue library, muscle
Content: genes co-expressed with the factor in samples of this tissue

Co-expressed genes (299):
TRIM24, PTH1R, EZR, KCNH2, DNAJC6, CGNL1, RBPMS2, DIPK1B, PRKCZ, SLC30A3, MGAT3, CDH2, KIF26B, LAPTM4B, EPHB3, PKP2, ERBB2, ISYNA1, RASL11B, LRFN1, PPP1R13B, MACROH2A2, GCK, MMP15, ATP1A1,
HCN4, LLGL2, MAGEF1, SMAD6, MYL7, SIPA1L2, AKIRIN1, OGDHL, BMP7, EMILIN2, GATA5, HAND2, CCNJL, ZC4H2, JUP, COL18A1, IGSF3, ZMYM3, PFKP, MYBPC3, CYFIP2, KLHDC8B, ADGRB2, LRATD2, TBX20,
SHROOM2, DDR1, SEPTIN5, SPSB4, CENPVL1, RP11-141O19.1, TLE6, CRIP2, ARHGAP42, BMP5, CELSR1, GATA6, MIR1915HG, EFNB3, MYCN, TMEM185A, ST6GAL1, MTUS2, PALM2AKAP2, SALL2, EPOR, CACFD1, RP11-415I12.2, DLG3, JPH3,
NKX2-6, NRTN, XPR1, CACNB2, TMEM163, PLEKHA7, PDE6B, GJA3, ZNF48, SOX12, ARID1A, TNNT2, NEBL, GAL3ST3, MYL4, TMEM200C, SH3GL3, ISOC1, MEX3A, NLGN3, MACROH2A1, PAK4, FRMD4B, RBPMS, FBN2,
POPDC2, SREBF2, NAA40, CIMAP3, VANGL2, KCNJ5, CENPVL3, PACS1, TPM1, PCDH7, TEAD3, PHF24, NINL, FAM222A, SMIM10L2B, ADGRL1, FAM241B, HAPLN4, CHMP4C, HACD1, DPYSL4, PHC1, FHOD3, TMC6, FBH1,
NKX2-5, CTNND2, CCDC183, ZSCAN1, CXXC4, CADM4, MYL9, HK1, GGT2P, LAMA5, CXADR, KNDC1, PAQR6, WDR6, MYOCD, TMEM125, PCDHAC2, PCDHA12, IRX4, PCDHA8, LGI2, ICA1, FAM131C, RP11-554D14.2, SYN1,
STRN4, PNMA3, RHOT2, PCDH20, CERS4, NAP1L3, CLDN6, ETV1, QPRT, PLEKHG4B, PYGB, SLC22A17, KCNMB4, B4GALNT3, ATP1B2, CIB2, TSPYL3, BEX4, SORBS2, FGF18, REEP6, PTPRD, COL2A1, DCAF7, TGIF2,
CCDC8, NUDT4, KCNC3, CMTM5, OBSL1, PLPPR3, FRAS1, CDH3, APOE, EHD3, NXPH2, ZNF467, SMO, AKAP8L, RBM20, PCDHA11, HAND1, INTS6L, CASKIN1, MYH6, COQ8B, PCDHB2, DENND5B, FXYD6, TSPYL4,
PLCXD3, DHRS13, ASPG, SAMD10, CLGN, PNKD, NISCH, GABBR1, GRIP1, SMIM1, LGR4, EHD4, PPP1R26, SAMTOR, FZD8, EPB41L3, BAMBI, ADCY6, HEPH, KRT8, MARK1, DSP, PBX2, TANC1, MARCHF11,
MYRF, CHD4, GPR143, BCAM, SPPL3, TMEM141, MKRN1, SYT9, CYTH2, GLP1R, ELFN1, GRID1, MAPK4, LDHB, C1orf226, S1PR1, LRRC4B, HSPB7, CMTM4, PLD3, SNRPN, BCL9, CBX4, SIX5, IGF2BP1,
LMO4, CSRP2, ARHGAP1, CACNA2D2, RNF44, SPHKAP, ENTPD4, MASP1, TMEM127, COL4A6, SACK1H, AGRN, WEE1, NDRG4, CLCNKA, TLNRD1, CUX2, EXTL3, ZCCHC3, BIK, ZNF702P, SYTL5, PLAGL2, ZNRF3, USP11,
RIMS3, SMIM10L2A, AJM1, TSEN54, CHKA, GCNT2, CPVL, MYZAP, CPSF1, NECTIN2, LRRN4, KIFAP3, MGAT5, STX3, APBB1, ATP11A, PRDM11, NOL4L, SLC8A1, GNAS, SYNGAP1, RNASEH1P1, TRH, ARMCX6

Transcription factor: GATA4 (GATA binding protein 4)
